PMC5146691 F5
Homo sapiens, Enrichr library PFOCR Pathways 2023

Study: PMC5146691
Set type: genes read from a pathway figure of a published paper
Resource: https://pfocr.wikipathways.org/

Genes (21):
- IFI204
- IFI16 (interferon gamma inducible protein 16)
- MAVS (mitochondrial antiviral signaling protein)
- IFI209
- TRAF2 (TNF receptor associated factor 2)
- IFI203-PS
- IFI205
- IFI207
- IFI206
- IFI203
- TRIM2 (tripartite motif containing 2)
- CGAS (cyclic GMP-AMP synthase)
- AIM2 (absent in melanoma 2)
- TRAF6 (TNF receptor associated factor 6)
- IFI214
- TRAF5 (TNF receptor associated factor 5)
- MNDAL
- IFI213
- TBK1 (TANK binding kinase 1)
- IFI211
- IFI208
